Disease: uveitis
Species: Caenorhabditis elegans
Database: Alliance of Genome Resources disease annotations
Description: An uveal disease is characterized by inflammation of any of the layers of the uvea of the eye, which includes the iris, ciliary body, and choroid.
Identifier: DOID:13141
Synonyms: uveitides
Parent terms: is a uveal disease
Child terms with annotated genes: panuveitis (43); Vogt-Koyanagi-Harada disease (2)
Evidence codes: IEA electronic annotation

Associated genes (11):
- acn-1 (Inactive angiotensin-converting enzyme-related protein): marker via orthology, IEA based on ACE (Hsa)
- argn-1 (Arginase): marker via orthology, IEA based on Arg1 (Rno)
- cnp-2 (Calcineurin-interacting protein 2): marker via orthology, IEA based on MUC1 (Hsa)
- hsp-1 (Heat shock protein hsp-1): implicated via orthology, IEA based on HSPA1L (Hsa)
- irk-3 (IRK_C domain-containing protein;Inward rectifier potassium channel C-terminal domain-containing protein): marker via orthology, IEA based on Kcnj10 (Rno)
- srp-6 (Serpin domain-containing protein): marker via orthology, IEA based on Serpina3n (Rno)
- srp-7 (Serpin domain-containing protein): marker via orthology, IEA based on Serpina3n (Rno)
- srp-8 (Serpin domain-containing protein): marker via orthology, IEA based on Serpina3n (Rno)
- tol-1 (TIR domain-containing protein): marker via orthology, IEA based on Tlr4 (Rno)
- Y46B2A.3 (Fibrinogen C-terminal domain-containing protein): marker via orthology, IEA based on MUC1 (Hsa)
- zoo-1 (Tight junction protein ZO-1): marker via orthology, IEA based on Tjp1 (Rno)

Further genes annotated to more specific terms (42):
C56G3.2 ZC443.1 T06A4.1 mec-6 pat-3 pgp-7 B0205.4 zmp-5 exc-15 pgp-2 ptpn-22 srp-2 daf-12 pgp-9 smf-1 ctl-1 pgp-8 ctl-2 poml-2 pgp-12 smf-2 pgp-6 pgp-4 Y39G8B.1 sod-5
smf-3 pgp-5 poml-4 pgp-14 F02D8.4 sta-1 K03B8.6 poml-3 ctl-3 dhcr-7 C07D8.6 W01C8.5 pgp-3 nhr-48 Y39G8B.2 pgp-1 sod-1
